Disease: fibroma
Species: Xenopus tropicalis
Database: Alliance of Genome Resources disease annotations
Description: A connective tissue benign neoplasm composed of fibrous or connective tissues that derives from mesenchymal tissue.
Identifier: DOID:0050871
Synonyms: fibromas; fibromatoses; fibromatosis; Fibromyxoma; fibromyxomas; myxofibroma
Parent terms: is a connective tissue benign neoplasm; is a Fibrous Tissue Neoplasms
Child terms with annotated genes: uterine fibroid (14); ossifying fibroma (1); Aggressive Fibromatosis (1)
Evidence codes: IEA electronic annotation

Associated genes (5):
- antxr2 (ANTXR cell adhesion molecule 2): implicated via orthology, IEA based on ANTXR2 (Hsa)
- brf1 (BRF1 general transcription factor IIIB subunit): implicated via orthology, IEA based on Brf1 (Rno)
- ccn2 (cellular communication network factor 2): marker via orthology, IEA based on CCN2 (Hsa)
- pdgfra (platelet derived growth factor receptor alpha): implicated via orthology, IEA based on PDGFRA (Hsa)
- serpine1 (serpin peptidase inhibitor, clade E (nexin, plasminogen activator inhibitor type 1), member 1): implicated via orthology, IEA based on SERPINE1 (Hsa)

Further genes annotated to more specific terms (16):
- ada (adenosine deaminase)
- ada.2 (adenosine deaminase, gene 2)
- apc (adenomatous polyposis coli)
- bcl2l1 (BCL2 like 1)
- bet1l (Bet1 golgi vesicular membrane trafficking protein like)
- col4a1 (collagen, type IV, alpha 1)
- col4a2 (collagen, type IV, alpha 2)
- col6a3 (collagen type VI alpha 3 chain)
- dapk1 (death associated protein kinase 1)
- gstm1 (glutathione S-transferase mu 1)
- irs1 (insulin receptor substrate 1)
- men1 (menin 1)
- ntm (neurotrimin)
- nuak1 (NUAK family kinase 1)
- tnrc6b (trinucleotide repeat containing 6B)
- tsc2 (TSC complex subunit 2)
